glycine hydroxymethyltransferase activity
Drosophila melanogaster, Gene Ontology annotations

Catalysis of the reaction: (6R)-5,10-methylene-5,6,7,8-tetrahydrofolate + glycine + H2O = (6S)-5,6,7,8-tetrahydrofolate + L-serine.

Identifier: GO:0004372
Parent terms: is a hydroxymethyl-, formyl- and related transferase activity
Aspect: molecular function
Evidence codes: IBA biological aspect of ancestor; IEA electronic annotation; IMP mutant phenotype

Genes annotated directly (1):
- Shmt (Serine hydroxymethyl transferase): enables, IMP PMID:28515048; IEA; IBA
